# positive regulation of calcium ion transport into cytosol

Organism: Macaca mulatta
Source: Gene Ontology annotations
Aspect: biological process
Evidence codes: IEA electronic annotation

Any process that increases the rate of the directed movement of calcium ions into the cytosol of a cell. The cytosol is that part of the cytoplasm that does not contain membranous or particulate subcellular components.

Genes annotated directly (3):
- P2RX4 (purinergic receptor P2X 4): involved in, IEA
- P2RX7 (purinergic receptor P2X 7): involved in, IEA
- TRPC3 (transient receptor potential cation channel subfamily C member 3): involved in, IEA

Identifier: GO:0010524
Parent terms: is a positive regulation of cytosolic calcium ion concentration; is a regulation of calcium ion transport into cytosol; is a positive regulation of calcium ion transmembrane transport
Regulates: positively regulates calcium ion transport into cytosol
